microRNA set: GO0042787 protein ubiquitination involved in ubiquitin dependent protein catabolic process
Species: Mus musculus
Database: miEAA, miRWalk GO mature

microRNAs (24):
- mmu-miR-106a-5p
- mmu-miR-136-5p
- mmu-miR-140-5p
- mmu-miR-149-5p
- mmu-miR-15a-5p
- mmu-miR-17-5p
- mmu-miR-181a-5p
- mmu-miR-19b-3p
- mmu-miR-20b-5p
- mmu-miR-223-3p
- mmu-miR-24-3p
- mmu-miR-25-3p
- mmu-miR-26a-5p
- mmu-miR-301b-3p
- mmu-miR-30e-5p
- mmu-miR-324-3p
- mmu-miR-340-5p
- mmu-miR-34b-5p
- mmu-miR-362-5p
- mmu-miR-425-5p
- mmu-miR-541-5p
- mmu-miR-7b-5p
- mmu-miR-9-5p
- mmu-miR-92a-3p
